PD139702
Homo sapiens, Probes & Drugs

Targets (4):
- TGM3 (transglutaminase 3): covalent
- TGM2 (transglutaminase 2): biochemical pActivity 7.24
- TGM1 (transglutaminase 1): biochemical pActivity 5.27
- F13A1 (coagulation factor XIII A chain): covalent; biochemical pActivity 6.24
